Gene set: POLR2D
Species: Homo sapiens
Database: Harmonizome dataset Pathway Commons Protein-Protein Interactions
Description: polymerase (RNA) II (DNA directed) polypeptide D. This gene encodes the fourth largest subunit of RNA polymerase II, the polymerase responsible for synthesizing messenger RNA in eukaryotes. In yeast, this polymerase subunit is associated with the polymerase under suboptimal growth conditions and may have a stress protective role. A sequence for a ribosomal pseudogene is contained within the 3' untranslated region of the transcript from this gene. [provided by RefSeq, Jul 2008] (NCBI Entrez Gene Database, 5433)
Link: http://www.ncbi.nlm.nih.gov/gene/5433
Set type: interacting protein
Association: protein-protein associations from low-throughput or high-throughput protein-protein interaction data
Measurement: association by data aggregation

Genes (464):
HPSE, DCTN2, HDAC6, RPL17, SMARCD3, EIF4A1, EWSR1, XRCC5, HNRNPD, XAB2, SNRNP200, ANAPC1, EXOSC5, C1QBP, DDX3X, RPS8, CELF1, HNRNPH1, MRPL11, DDX56, S100A10, NUDT21, RPL27A, TCOF1, PRKDC,
LARP4, DDX31, ATF7IP, MCM4, INTS5, TIAL1, RANGAP1, USP39, DAZAP1, DBR1, HNRNPAB, PRPF31, GTF2H1, UBTF, MTREX, SLIRP, DDX52, HNRNPA3, ERCC8, KHSRP, CSTF3, GTF2H4, HSD17B4, DDX50, SYNCRIP,
G3BP2, IPO4, POLR2E, POLR2J, NR5A2, SRSF2, MED12, POLR2G, TMEM109, MRPS18C, EXOSC4, DHX9, CAPRIN1, PSPC1, MED23, TMLHE, EPRS1, SART1, PABPC1, EEF1A1, ZSCAN1, CMSS1, ERCC4, DICER1, POLR2K,
MNAT1, RBMX, POLR2L, TARDBP, FUBP3, CDC5L, ERCC5, RBM3, CCNH, CUL5, CCNT1, MED6, RECQL5, ILF2, U2SURP, POLR2C, DDX5, PLOD3, GPN3, TAF6, SEPTIN7, PRPF6, MED17, FMR1, SMN2,
MED10, PRPF4, RPL35, DDB1, HNRNPDL, SEPTIN9, SFPQ, PRRC2C, POLR2H, MED7, NELFE, P4HB, FASTKD2, WDR77, CCNT2, LIG3, PPP1R10, EAF1, ERCC3, CCT3, EMX1, MRPS35, MED20, DDX21, PPIG,
EIF3I, CSTF1, AHCTF1, SOX15, MED1, TRMT112, NOP53, ELL, RPS25, SYNE1, PABPN1, SRP9, IQGAP1, TAF5, FBL, TRIM28, SF3B2, FAM120A, HNRNPC, PTBP3, MED18, RPS14, FUBP1, MED28, ALYREF,
PRPF19, RBM26, RPL8, RBM19, MCM3, CDK19, MGME1, ATAD3A, PRPF3, AIFM1, HNRNPR, PKP3, H4C6, SRSF4, UBR5, SGPL1, SMARCC1, U2AF2, PRMT5, BAG2, PRPF8, SPATS2L, HCFC1, MED9, KANSL3,
MED8, RARS2, RPS11, KPNA2, LUC7L3, RECQL, CCT4, CCAR1, INTS3, RPAP2, RBM39, RPS4X, GTF2H3, RPL19, TFAM, DHX15, EIF3H, EIF3E, G3BP1, DDX23, CDK9, NUSAP1, EIF3B, MED13L, PRP4K,
MATR3, NOLC1, HSPA1L, TMEM214, SHMT2, ILF3, SNRPD3, MSH6, RRP12, NAT10, DDX39B, TUBB, PPP1CA, TAF4B, H1-10, MRPS31, DNAJA1, NOL8, TCEA1, RPL21, MED11, SNRNP70, HNRNPA0, RPL26, MAP4,
RTCB, DCD, TTN, SRP14, DIMT1, MED27, EFTUD2, CKAP4, EAF2, SLC1A3, SF3B4, DIS3, EHHADH, NOP56, NELFB, RPS23, PCNA, DDX20, EIF3F, COLGALT1, HSPA9, HDLBP, AFF1, ESR1, SRSF1,
THRAP3, GTF2F1, ASPH, CDK8, PARP1, LMNA, EIF4B, RBM14, SRPRB, AFF4, POLR1C, TAF10, BRCA1, INTS10, JMY, RPS29, ACIN1, RPS3A, RPS9, MOGS, GTF2I, CHERP, MED14, CDK7, MED25,
MRPS34, RBBP6, SRSF3, PNN, TAF2, POLR1A, RPS15A, RPL36A, TAF7, MED21, MRPS23, RNPS1, LRRC59, SNRPD1, POLR2A, RPL23A, NOA1, CHTF18, MRPS14, CSDE1, EIF3M, EIF3L, MED19, ZNF281, MRPS2,
MRPS7, POLR2I, RBM27, DAP3, RPL23, RPS2, RPS26, RBM42, CRYBG1, SNRPD2, MRPS27, KHDRBS1, TP53, ERCC6, COL17A1, GCN1, RPL31, CKAP5, MED22, HNRNPF, METTL3, TMPO, TDRD5, RPL24, HSPA8,
MED15, ANAPC5, RUVBL1, SERBP1, H1-3, DDX1, RPS24, CIRBP, MCM5, EXOC4, SF3B1, NUCLEOLIN, MED26, FUS, RSL1D1, TRIM29, CDC42, CCNC, HNRNPA1, HNRNPL, EIF3D, CPSF1, HNRNPM, CTDP1, XRN2,
RPL38, CDC23, EIF4G1, POLR2B, RPS13, IKBKG, ZCCHC10, GTPBP10, ZCCHC8, SUB1, C19orf53, RPS7, DDX6, TAF15, ERCC1, KPNA4, ONECUT1, HNRNPUL2, MRPS28, LAD1, RPS27, ATP5F1C, HSPD1, ELAVL1, RPS17,
SMC4, SSBP1, PNPLA6, PTCD3, ELL2, MED30, SNRPA1, MRPS9, SND1, PES1, MED16, HNRNPU, MYBBP1A, FTL, POLDIP3, IFI16, POLR1G, RPS3, ZBTB9, MED29, MED24, POLR2F, MED4, MED31, EIF3K,
H1-5, MRPS18B, CPT1A, GTF2F2, RAD51, CPSF2, HOXC9, XRCC6, KPNB1, RTRAF, EIF3A, ZC3HAV1, USP10, KCTD12, FXR1, MED13, PLEC, ACLY, SF3B3, CAVIN1, DDX18, HNRNPA2B1, INTS6, HSPA1B, TOX4,
DNALI1, NOP58, STRAP, ANXA2, UBB, POLR3C, DNM2, H1-2, TSLIG3B, DDX17, EIF4H, RPS18, LRPPRC, TAF4, RPS10, MTDH, RPS12, RPS28, RPS6, ANAPC2, NPM1, RPL22, RFC4, P3H1, CHD9,
NONO, ERCC2, TAF1, POLD1, NUMA1, EIF3G, EIF3C, GTF2H2, U2AF1, HAUS7, UBC, PTBP1, NOC4L, SRSF6
